extracellularly glycine-gated chloride channel activity (GO:0016934)
Mus musculus, miEAA, GO Annotations indirect mature

microRNAs (11):
- mmu-miR-203-5p
- mmu-miR-26a-5p
- mmu-miR-297b-3p
- mmu-miR-376c-3p
- mmu-miR-466a-3p
- mmu-miR-466d-3p
- mmu-miR-466e-3p
- mmu-miR-466n-3p
- mmu-miR-467g
- mmu-miR-669f-3p
- mmu-miR-669m-3p
